Organism: Homo sapiens
Source: Enrichr library GeDiPNet 2023
Set type: genes associated with a disease
Resource: http://gedipnet.bicnirrh.res.in/

Genes (170):
SMARCA4, SKAP1, LRRC46, AKT2, MKI67, BRAF, PALB2, TNFSF10, ERBB2, EDNRA, MLLT10, PLEKHF1, GPX6, GADD45A, MRE11, MACIR, AKR1C3, DYRK1B, MUTYH, POP4, BRCA2, ALOX12B, APC, SPDEF, INTS2,
FASN, MSH2, GPR150, CDK12, TIPARP, CCNE1, LRRC59, CAV1, NME2, RSPO1, MYC, MAP2K1, ATF3, KLK10, HOXD9, DOK1, PIK3CA, MED13, HAGLR, STAT3, MUC16, HDAC6, MAPK3, PTCH2, IL11RA,
JMJD6, ERCC4, CYP1B1, ZEB1, SOD1, BNC2, HNF1B, IL6, TYMS, WNT4, MSLN, ATG7, DLC1, CXCL8, ATM, NBN, FOLR1, SMAD4, YAP1, FGF1, CDH1, HOXB13, MECOM, KRAS, PALLD,
PTCH1, PPP1CC, OPCML, PIK3R1, ANKLE1, STK11, EREG, USHBP1, FAM107A, CTNNB1, AKT1, SULF1, MET, BIRC5, WNT7A, ESR1, CCNH, CHEK2, PTEN, BRIP1, BABAM1, CCND2, CAMKK2, ITGA8, PMS1,
NR5A1, SLC2A1, C19orf12, URI1, PRC1, HAUS6, DPH1, TUBB3, SELENBP1, HOXB9, ATG5, ARL11, HOXD1, RAD51C, ERCC6, RNF43, NSF, SLC5A5, HOXD11, CDKN2A, ANXA3, CHMP4C, RBL2, TP53, TRMT11,
TERT, COL15A1, SYNPO2, TLR4, MTOR, BCL9, TP53BP1, BRCA1, MSH6, RRAS2, ALOX5, PMS2, ATR, ATP7B, PKN2-AS1, RAD51D, SUFU, LMCD1-AS1, BOD1L1, SLC22A10, EPCAM, MAPK1, SRGAP1, WDR77, DESI2,
AQP3, PRKN, EGFR, CDKN1B, XIAP, SPARC, SRSF10, SKP2, SOD2, IL6ST, TP63, HAGLROS, PRTFDC1, MLH1, KANSL1, GRIK2, AREG, BAP1, NECTIN2, LINC00824

Set: Ovarian Cancer
